microRNA set: mir-586
Organism: Homo sapiens
Source: miEAA, miRBase Family precursor

microRNAs (1):
- hsa-mir-586
